# homologous recombination

Organism: Homo sapiens
Source: Harmonizome dataset GO Biological Process Annotations 2023
Set type: biological process
Association: gene-biological process associations from curated gene annotations
Measurement: association by literature curation

A DNA recombination process that results in the equal exchange of genetic material between the recombining DNA molecules. (Gene Ontology, GO_0035825)

Genes (10):
- BARD1 (BRCA1 associated RING domain 1)
- BRCA1 (BRCA1 DNA repair associated)
- HDAC10 (histone deacetylase 10)
- MRE11 (MRE11 double strand break repair nuclease)
- MRPL36 (mitochondrial ribosomal protein L36)
- NBN (nibrin)
- NUCKS1 (nuclear casein kinase and cyclin dependent kinase substrate 1)
- RAD50 (RAD50 double strand break repair protein)
- RBBP8 (RB binding protein 8, endonuclease)
- TOPBP1 (DNA topoisomerase II binding protein 1)

Link: http://amigo.geneontology.org/amigo/term/GO_0035825
